GO term: mitochondrial transcription
Species: Sus scrofa
Database: Gene Ontology annotations
Description: The synthesis of RNA from a mitochondrial DNA template, usually by a specific mitochondrial RNA polymerase.
Identifier: GO:0006390
Synonyms: transcription from mitochondrial promoter
Parent terms: is a mitochondrial RNA metabolic process; is a DNA-templated transcription; part of mitochondrial gene expression
Child terms with annotated genes: transcription initiation at mitochondrial promoter (3); transcription elongation by mitochondrial RNA polymerase (1); termination of mitochondrial transcription (2)
Aspect: biological process
Evidence codes: IEA electronic annotation; ISS sequence or structural similarity

Genes annotated directly (1):
- TFAM (transcription factor A, mitochondrial): involved in, ISS; IEA

Genes annotated directly: involved in, IEA (5):
- FOXO3 (forkhead box O3)
- MRPL12 (mitochondrial ribosomal protein L12)
- SLC25A33 (solute carrier family 25 member 33)
- TFB2M (transcription factor B2, mitochondrial)
- TWNK (twinkle mtDNA helicase)

Further genes annotated to more specific terms (4):
- MTERF1 (mitochondrial transcription termination factor 1)
- MTERF2 (mitochondrial transcription termination factor 2)
- TEFM (transcription elongation factor, mitochondrial)
- TFB1M (transcription factor B1, mitochondrial)
